ABalaapaaal
Caenorhabditis elegans, WormBase anatomy annotations

embryonic cell

Identifier: WBbt:0005985
Parent terms: is a apoptotic cell; is a embryonic cell

Genes expressed here (3):
- egl-18 (Putative transcription factor egl-18): WBPaper00004833
- elt-6 (Transcription factor elt-6): WBPaper00004833
- hcp-3 (Histone H3-like centromeric protein hcp-3): uncertain, WBPaper00005281
